# PMC3500769-srep00875-s3.xls-SP1-Time 4 SP1

Organism: Homo sapiens
Source: Enrichr library Rummagene transcription factors
Set type: gene sets mined from supplementary tables of open-access papers
Resource: https://rummagene.com/

Genes (52):
- ACTN1 (actinin alpha 1)
- APPBP2 (amyloid beta precursor protein binding protein 2)
- ARFGEF2 (ARF guanine nucleotide exchange factor 2)
- BCAS1 (brain enriched myelin associated protein 1)
- BCAS3 (BCAS3 microtubule associated cell migration factor)
- BMP7 (bone morphogenetic protein 7)
- BRIP1 (BRCA1 interacting DNA helicase 1)
- CA4 (carbonic anhydrase 4)
- CTCFL (CCCTC-binding factor like)
- CYP24A1 (cytochrome P450 family 24 subfamily A member 1)
- DNAJA3 (DnaJ heat shock protein family (Hsp40) member A3)
- DOK5 (docking protein 5)
- EYA2 (EYA transcriptional coactivator and phosphatase 2)
- FOXA1 (forkhead box A1)
- GCSH (glycine cleavage system protein H)
- HEATR6 (HEAT repeat containing 6)
- HOXB3 (homeobox B3)
- INTS2 (integrator complex subunit 2)
- MED13 (mediator complex subunit 13)
- MPPED2 (metallophosphoesterase domain containing 2)
- MYO1D (myosin ID)
- NCOA3 (nuclear receptor coactivator 3)
- NHLH2 (nescient helix-loop-helix 2)
- NLE1 (notchless homolog 1)
- NRAS (NRAS proto-oncogene, GTPase)
- NTNG1 (netrin G1)
- PARD6B (par-6 family cell polarity regulator beta)
- PDE4DIP (phosphodiesterase 4D interacting protein)
- PFDN4 (prefoldin subunit 4)
- PMEPA1 (prostate transmembrane protein, androgen induced 1)
- PPM1D (protein phosphatase, Mg2+/Mn2+ dependent 1D)
- PPM1E (protein phosphatase, Mg2+/Mn2+ dependent 1E)
- PREX1 (phosphatidylinositol-3,4,5-trisphosphate dependent Rac exchange factor 1)
- RBM38 (RNA binding motif protein 38)
- RGS5 (regulator of G protein signaling 5)
- SLC25A44 (solute carrier family 25 member 44)
- SLC7A5 (solute carrier family 7 member 5)
- STX16 (syntaxin 16)
- SULF2 (sulfatase 2)
- SYT6 (synaptotagmin 6)
- TBX2 (T-box transcription factor 2)
- TBX4 (T-box transcription factor 4)
- TRIM37 (tripartite motif containing 37)
- TUBD1 (tubulin delta 1)
- USP14 (ubiquitin specific peptidase 14)
- USP32 (ubiquitin specific peptidase 32)
- USP6 (ubiquitin specific peptidase 6)
- VAV3 (vav guanine nucleotide exchange factor 3)
- VMP1 (vacuole membrane protein 1)
- ZBP1 (Z-DNA binding protein 1)
- ZMYND8 (zinc finger MYND-type containing 8)
- ZNF217 (zinc finger protein 217)

Study: PMC3500769
